Compound: Glargine
Species: Homo sapiens
Database: DSigDB
Evidence: text mining of abstracts

Genes named with it (10):
- ALB (albumin): PMID 24497624, 22737663, 24139826, 21410860, 23943142, 23110609
- BID (BH3 interacting domain death agonist): PMID 23799930, 22321776, 22519390, 24298995, 24186595, 21892858
- GCG (glucagon): PMID 20082581, 22958381, 22958381, 22884767, 21653676, 21498786
- GLP1R (glucagon like peptide 1 receptor): PMID 23121319, 21144823, 23734906, 24898300, 24731672, 22158421
- HBB (hemoglobin subunit beta): PMID 21742605, 22060105, 20687863, 21128849, 24293131, 24326004
- IGF1 (insulin like growth factor 1): PMID 24464500, 22203325, 22848683, 20424816, 24647478
- IGF1R (insulin like growth factor 1 receptor): PMID 21761363, 24464500, 24464500, 20209060, 23653049, 22848683
- IGFBP1 (insulin like growth factor binding protein 1): PMID 19834874, 19834874, 22237688, 20938889, 23209929, 24683100
- INS (insulin): PMID 24124963, 22340448, 23336845, 24702815, 21595146, 20151786
- INSR (insulin receptor): PMID 24464500, 21309835, 24683100, 23251042, 20181952, 20209060
